# Metaphyseal striations

Organism: Homo sapiens
Source: Human Phenotype Ontology gene annotations

Longitudinal densities on radiographs located in a metaphysis (the narrow region of a long bone between the epiphysis and the diaphysis).

Genes with this phenotype in their diseases (9):
- RMRP (RNA component of mitochondrial RNA processing endoribonuclease): Metaphyseal Dysplasia without Hypotrichosis (OMIM:250460, 2/2)
- NANS (N-acetylneuraminate synthase): spondyloepimetaphyseal dysplasia, Genevieve type (OMIM:610442)
- TONSL (tonsoku like, DNA repair protein): SPONASTRIME dysplasia (ORPHA:93357, frequent); spondyloepimetaphyseal dysplasia, sponastrime type (OMIM:271510, 7/9)
- KIF22 (kinesin family member 22): Spondyloepimetaphyseal dysplasia with joint laxity, leptodactylic type (ORPHA:93360, frequent)
- MTAP (methylthioadenosine phosphorylase): diaphyseal medullary stenosis-bone malignancy syndrome (OMIM:112250)
- PISD (phosphatidylserine decarboxylase): Liberfarb syndrome (OMIM:618889)
- RECQL4 (RecQ like helicase 4): Rothmund-Thomson syndrome type 2 (ORPHA:221016, occasional)
- POLE (DNA polymerase epsilon, catalytic subunit): facial dysmorphism-immunodeficiency-livedo-short stature syndrome (OMIM:615139, 1/14)
- ANAPC1 (anaphase promoting complex subunit 1): Rothmund-Thomson syndrome type 1 (ORPHA:221008, occasional)

Further genes annotated to more specific terms (5):
ADA, AMER1, PORCN, RAB3GAP2, WDR26

Identifier: HP:0031367
Synonyms: Striated metaphysis
Parent terms: is a Abnormal metaphysis morphology
Child terms with annotated genes: Osteopathia striata (5); Growth arrest lines (1)
